paroxysmal extreme pain disorder
Homo sapiens, DISEASES (Jensen lab), knowledge channel; confidence from 1 to 5

An autonomic nervous system disease characterized by onset in the neonatal period or infancy of paroxysms of rectal, ocular, or submandibular pain with flushing that has material basis in heterozygous mutation in the SCN9A gene on chromosome 2q24.3.

Identifier: DOID:0111537
Synonyms: familial rectal pain; PEPD; PEXPD; submandibular, ocular, and rectal pain with flushing
Parent terms: is a autosomal dominant disease; is a autonomic nervous system disease; is a Pain

Genes annotated directly (1):
- SCN9A (sodium voltage-gated channel alpha subunit 9): confidence 5, MedlinePlus
